# zygote asymmetric cell division (GO:0010070)

Organism: Mus musculus
Source: miEAA, GO Annotations indirect mature

microRNAs (6):
- mmu-miR-136-5p
- mmu-miR-466q
- mmu-miR-541-5p
- mmu-miR-181a-5p
- mmu-miR-5126
- mmu-miR-124-5p
